Organism: Homo sapiens
Source: miEAA, GO Annotations indirect mature

microRNAs (61):
hsa-let-7b-5p hsa-miR-1207-5p hsa-miR-1228-5p hsa-miR-1258 hsa-miR-1264 hsa-miR-128-3p hsa-miR-148b-3p hsa-miR-181a-5p hsa-miR-183-3p hsa-miR-1909-3p hsa-miR-1915-3p hsa-miR-199b-5p hsa-miR-208a-5p hsa-miR-208b-5p hsa-miR-221-5p hsa-miR-222-3p hsa-miR-23a-3p hsa-miR-25-5p hsa-miR-296-3p hsa-miR-3121-5p hsa-miR-3180 hsa-miR-3180-3p hsa-miR-3196 hsa-miR-342-5p hsa-miR-346
hsa-miR-3691-5p hsa-miR-376b-5p hsa-miR-376c-5p hsa-miR-381-5p hsa-miR-3918 hsa-miR-410-3p hsa-miR-4326 hsa-miR-4452 hsa-miR-4512 hsa-miR-4635 hsa-miR-4685-5p hsa-miR-4752 hsa-miR-4763-3p hsa-miR-4781-5p hsa-miR-486-3p hsa-miR-524-5p hsa-miR-5701 hsa-miR-6079 hsa-miR-6512-5p hsa-miR-658 hsa-miR-660-3p hsa-miR-6721-5p hsa-miR-6722-3p hsa-miR-6764-5p hsa-miR-6791-3p
hsa-miR-6816-5p hsa-miR-6823-5p hsa-miR-6829-3p hsa-miR-6833-5p hsa-miR-6837-5p hsa-miR-765 hsa-miR-8056 hsa-miR-8073 hsa-miR-9-3p hsa-miR-9-5p hsa-miR-92a-3p

microRNA set: vascular associated smooth muscle cell development (GO:0097084)
